mitochondrial complex IV deficiency nuclear type 15
Mus musculus, Alliance of Genome Resources disease annotations

A COX deficiency, benign infantile mitochondrial myopathy that has material basis in homozygous mutation in the COX8A gene on chromosome 11q13.1.

Identifier: DOID:0070500
Synonyms: COX8A-RELATED CONDITION; MC4DN15; MCDN15
Parent terms: is a autosomal recessive disease; is a COX deficiency, benign infantile mitochondrial myopathy
Evidence codes: IEA electronic annotation

Associated genes (1):
- Cox8a (cytochrome c oxidase subunit 8A): implicated via orthology, IEA based on COX8A (Hsa)
